Gene-disease associations from all sources, text mining included, DisGeNET
Organism: Homo sapiens

Thinning of Descemet membrane: CYP1B1, FOXC1, FOXE3, PAX6, PITX2
Thiopurine S methyltranferase deficiency: TPMT, ABCC4, NUDT15
Thoracic Diseases: ATRX, ILK, THAS, IFT80, ALK
Thoracic Neoplasms: SMARCA4, SOX2, ALB
Thoracic Outlet Syndrome: FOXO3, RPTOR
Thoracic aorta calcification: NKX2-5, SMAD6, NOTCH1, GATA5
Thoracic aortic ectasia: BSG
Thoracic discitis: HLA-B
Thoracic hemivertebra: ROR2, KYNU
Thoracic myelopathy: HSF4
Thoracic platyspondyly: FLNB
Thoracoabdominal aortic aneurysm, ruptured: ATP7A, SERPINE1, AOC3, KLF15, EFEMP2
Thoracoabdominal wall defect: FLNA, FMN2
Thoracolumbar interpediculate narrowness: NPR2
Threatened abortion: PIBF1
Three M Syndrome 1: CUL7, CCDC8
Three M Syndrome 2: OBSL1, INHA
Threonine measurement: PRODH, CCT4, SUMF2, ASPG
Throat cancer: MMP9, MAPK3
Throbbing Headache: CSF3, GNRH1, IFNA2, IL6, OXT
Thrombasthenia-Thrombocytopenia, Hereditary: GFI1B
Thrombocytopenia 3: FYB1, MPL
Thrombocytopenia 4: CYCS
Thrombocytopenia Robin sequence: SON, KIF15
Thrombocytopenia due to sequestration: VWF, ASGR1, ITGA2B, SELP, THPO
Thrombocytopenia, Platelet Dysfunction, Hemolysis, and Imbalanced Globin Synthesis: GATA1
Thrombocytopenia, X-Linked, Intermittent: WAS
Thrombocytopenia, cyclic: MPL
Thromboembolism in children: ASRGL1
Thrombopathy: VWF
Thrombophilia Due To Elevated Histidine-Rich Glycoprotein: HRG
Thrombophilia Due To Histidine-Rich Glycoprotein Deficiency: HRG
Thrombophilia due to Thrombomodulin Defect: THBD
Thrombophilia, Familial, Due To Decreased Release Of Tissue Plasminogen Activator: PLAT
Thrombophilia, Hereditary, Due To Protein C Deficiency, Autosomal Dominant: PROC
Thrombophilia, Hereditary, Due To Protein S Deficiency, Autosomal Dominant: PROS1
Thrombophilia, Hereditary, Due To Protein S Deficiency, Autosomal Recessive: PROS1
Thrombophilia, X-Linked, Due To Factor Ix Defect: F9
Thrombophlebitis: AKT1, PROS1, PTEN
Thrombosed internal hemorrhoids: NBN
